negative regulation of potassium ion transport
Rattus norvegicus, Gene Ontology annotations

Any process that stops, prevents, or reduces the frequency, rate or extent of the directed movement of potassium ions (K+) into, out of or within a cell, or between cells, by means of some agent such as a transporter or pore.

Identifier: GO:0043267
Synonyms: down regulation of potassium ion transport; down-regulation of potassium ion transport; downregulation of potassium ion transport; negative regulation of K+ transport; negative regulation of potassium transport
Parent terms: is a regulation of potassium ion transport; is a negative regulation of monoatomic ion transport
Regulates: negatively regulates potassium ion transport
Child terms with annotated genes: negative regulation of potassium ion transmembrane transport (23)
Aspect: biological process
Evidence codes: IDA direct assay; IEA electronic annotation; IMP mutant phenotype; ISO sequence orthology

Genes annotated directly (14):
- Nos1 (nitric oxide synthase 1): acts upstream of or within, ISO
- Nos3 (nitric oxide synthase 3): acts upstream of or within, ISO
- Kcna5 (potassium voltage-gated channel subfamily A member 5): acts upstream of or within, ISO
- Akap5 (A-kinase anchoring protein 5): involved in, IMP PMID:16460836
- Actn2 (actinin alpha 2): involved in, IEA; ISO
- Hcrt (hypocretin neuropeptide precursor): involved in, IDA PMID:16247802
- Gnaq (G protein subunit alpha q): involved in, IMP PMID:9614229
- Plcb4 (phospholipase C, beta 4): involved in, IMP PMID:11050147
- Casq2 (calsequestrin 2): involved in, ISO
- Ptk2b (protein tyrosine kinase 2 beta): involved in, ISO
- Vip (vasoactive intestinal peptide): involved in, IDA PMID:20699230
- Htr2a (5-hydroxytryptamine receptor 2A): involved in, IMP PMID:16527989
- Adcyap1 (adenylate cyclase activating polypeptide 1): involved in, IDA PMID:17498241
- Atf4 (activating transcription factor 4): involved in, IMP PMID:10924501

Further genes annotated to more specific terms (23):
- Nedd4l (NEDD4 like E3 ubiquitin protein ligase)
- Mir26a1 (microRNA 26a-1)
- Cav1 (caveolin 1)
- Kcne1 (potassium voltage-gated channel subfamily E regulatory subunit 1)
- Mir29b-3 (microRNA mir-29b-3)
- Kcnh2 (potassium voltage-gated channel subfamily H member 2)
- Nedd4 (NEDD4 E3 ubiquitin protein ligase)
- Ank3 (ankyrin 3)
- Kel (Kell metallo-endopeptidase (Kell blood group))
- Mir103a2 (microRNA 103a-2)
- Mir103a1 (microRNA 103a-1)
- Rgs4 (regulator of G-protein signaling 4)
- Mir29b1 (microRNA 29b-1)
- Kcne3 (potassium voltage-gated channel subfamily E regulatory subunit 3)
- Mir30d (microRNA 30d)
- Wwp2 (WW domain containing E3 ubiquitin protein ligase 2)
- Kcne2 (potassium voltage-gated channel subfamily E regulatory subunit 2)
- Cav3 (caveolin 3)
- Kcne5 (potassium voltage-gated channel subfamily E regulatory subunit 5)
- Bin1 (bridging integrator 1)
- Mir29b2 (microRNA 29b-2)
- Ptger3 (prostaglandin E receptor 3)
- Mir212 (microRNA 212)
